# GO0044344 cellular response to fibroblast growth factor stimulus

Organism: Rattus norvegicus
Source: miEAA, miRWalk GO mature

microRNAs (16):
rno-let-7a-5p, rno-let-7b, rno-let-7b-5p, rno-let-7c-5p, rno-let-7d-3p, rno-let-7i, rno-let-7i-5p, rno-miR-129-5p, rno-miR-138-5p, rno-miR-185-5p, rno-miR-223-3p, rno-miR-290, rno-miR-320-3p, rno-miR-338-3p, rno-miR-382-5p, rno-miR-92a-3p
